# WP_PI3K_AKT_SIGNALING

Organism: Homo sapiens
Source: MSigDB 2026.2.Hs, WikiPathways

PI3K Akt signaling

Members (340):
RHEB, NTF3, IFNA16, FGF5, PDGFRA, COL6A2, SYK, LAMB3, COL1A2, FGF13, GNB3, IFNA14, JAK1, COMP, MYB, PIK3AP1, FGF1, IFNA4, GNB4, IL2RB, TNC, SPP1, SGK1, FGFR1, CCND1,
CSHL1, EIF4B, THBS4, IBSP, KDR, PRKAA1, PPP2R1B, CREB1, IRS1, LAMA4, FLT4, CHRM1, IL3, RPS6, ITGB7, PDPK1, PPP2R5D, ITGB8, COL6A5, ITGA2B, GNG2, FGF14, PPP2R5C, PKN2, LAMA3,
CCNE2, FLT3, STK11, VEGFC, HSP90AA1, IL4, PIK3R3, TP53, IFNA21, MYC, EFNA1, VWF, FGF17, FLT1, IL6, PPP2R3C, GYS1, GNB1, PPP2R2C, GNG5, DDIT4, GNG11, PPP2R3A, PRKCA, LPAR2,
NTF4, ITGA10, PIK3CB, GNG12, FLT3LG, FGF11, LAMA2, ITGB5, NGF, KRAS, COL6A1, MET, THBS1, LAMB4, FGF21, PPP2CA, LAMC3, IGF1, MTOR, CREB3L3, CDKN1A, GYS2, EPOR, PTK2, RPS6KB1,
NFKB1, ITGA11, EGF, TCL1B, LAMC2, IFNA17, TEK, PPP2R5A, FGF12, FOXO3, ANGPT1, IL2RG, AKT3, GNB5, THBS3, EPHA2, GH2, PDGFRB, BCL2L11, PCK1, PIK3CD, CDK6, FGF2, ATF4, MAPK3,
IFNA1, HSP90AB1, COL6A3, ITGA4, CREB3, PPP2CB, ITGA9, COL4A6, GNG13, CCND2, SOS1, COL9A1, COL4A3, RAF1, PKN1, IFNA10, PGF, NGFR, EFNA3, CSH2, HRAS, ANGPT2, CHAD, EIF4E1B, PRKAA2,
EGFR, FGF7, EIF4EBP1, LPAR1, GRB2, ITGA2, COL1A1, JAK3, IFNA7, PRL, MAP2K2, VEGFB, CREB3L2, ITGB3, CDK2, PPP2R2B, COL4A5, FGF20, LPAR4, G6PC1, TNXB, GNG4, IFNAR1, FN1, GNG7,
SGK3, PDGFC, IFNA2, HSP90B1, CDC37, IKBKG, GNG10, LAMC1, CSF3, NRAS, EPO, ATF2, PPP2R5B, TCL1A, GNGT1, VEGFA, VEGFD, PRLR, LAMB1, MLST8, PPP2R5E, ITGB6, IL7R, TLR2, CSF1R,
PIK3R6, OSM, MDM2, THBS2, BAD, MCL1, RELA, COL9A2, ATF6B, RAC1, IFNAR2, COL4A1, PKN3, GNG8, PPP2R3B, FGF19, CSF1, ITGA3, AKT2, BRCA1, JAK2, IFNA6, PIK3R2, FGFR2, COL4A2,
EIF4E, LAMA1, TLR4, NTRK2, IL3RA, COL4A4, ANGPT4, RELN, TSC1, IGF2, CREB3L4, PPP2R2A, EIF4E2, CDK4, PIK3CA, COL2A1, CREB3L1, GH1, IL4R, NTRK1, IFNA8, LPAR6, FGFR4, COL9A3, VTN,
GNB2, IL7, IFNA13, RPS6KB2, GNG3, TGFA, MAPK1, PPP2R2D, CASP9, SOS2, EFNA4, LAMA5, IFNB1, CCND3, RBL2, PDGFB, NOS3, ADAMTSL4-AS1, IL6R, SGK2, IFNA5, INS, CCNE1, PDGFA, OSMR,
G6PC3, THEM4, ITGA7, FGF18, FGF9, LAMB2, IKBKB, FASLG, PCK2, CDKN1B, HGF, PTEN, ITGA8, IL2, PHLPP1, FGF8, PDGFD, ITGA1, IL2RA, CREB5, COL6A6, PIK3R1, BDNF, CSF3R, PPP2R1A,
LPAR5, FGF22, GSK3B, BCL2, IGF1R, ITGB4, BCL2L1, CSH1, TNR, ITGA5, PIK3CG, PIK3R5, ITGAV, TSC2, FGFR3, G6PC2, EFNA5, CHUK, TNN, FGF6, GHR, FGF10, FGF23, CD19, ITGA6,
FGF4, KIT, GNGT2, PHLPP2, KITLG, EFNA2, MAP2K1, RPTOR, INSR, ITGB1, CHRM2, FGF3, F2R, AKT1, LPAR3

Exact source: WP4172
